Brain - Caudate (Basal Ganglia) Male 30-39
Homo sapiens, Enrichr library GTEx Tissues V8 2023

Set type: genes expressed above or below average in a tissue or tissue sample
Resource: https://gtexportal.org/home/

Up-regulated or higher (100):
ADORA2A, AMBN, ANKRD34B, ANO3, ARPP19, ARPP21, ATP2B1, BCR, C1QTNF4, CACNG4, CDH8, CHAT, CHRM4, CORT, CPLX1, CTXN1, CYP46A1, DACH1, DACT2, DGKB, DLX6, DRD1, ENTPD3, EYA1, FAM171A1,
FBXL16, FKBP1B, GAD2, GNAL, GNG7, GPR139, GPR6, GPR88, GRM3, GSG1L, HAGHL, HCN2, HPCA, HS3ST5, HSPBP1, HTR6, ITPKA, JAKMIP1, KCNAB1, KCNF1, KCNH4, KCTD17, KLF16, LAMP5, LINGO3,
LRP3, LRRC10B, LRRN1, LRTM2, MC4R, METRN, NCDN, NECAB2, NETO1, NGEF, NRGN, ONECUT2, OTOF, PCP4, PCP4L1, PDE10A, PDE1B, PDE7B, PENK, PLCB1, PLPPR1, PLSCR5, PPP1R1B, PPP2R2B, PPP3CA,
PRKCB, PRMT8, PTPN5, RAB40B, RASD2, RGS14, RGS7BP, RGS8, RGS9, RIC8B, ROBO2, SCN4B, SLC24A2, SLC25A23, SLC35D3, SP9, SPEF1, ST8SIA3, SYNDIG1L, TAC1, TMEM158, UROS, VAX1, ZMAT4, ZNF883
